Organism: Xenopus laevis
Source: Alliance of Genome Resources disease annotations
Evidence codes: IEA electronic annotation

Associated genes (3):
- hbg1.L (hemoglobin subunit gamma 1 L homeolog): implicated via orthology, IEA based on HBG1 (Hsa)
- hbg2.L (hemoglobin subunit gamma 2 L homeolog): implicated via orthology, IEA based on HBG2 (Hsa)
- hbg2.S (hemoglobin subunit gamma 2 S homeolog): implicated via orthology, IEA based on HBG2 (Hsa)

Disease: delta beta-thalassemia
A beta thalassemia that is characterized by decreased or absent synthesis of both the delta- and beta-globin chains, which leads to a compensatory increase in fetal gamma-chain synthesis. This disorder results in a microcytic anemia that is clinically mild.
Identifier: DOID:0080773
Synonyms: delta/beta thalessemia; DELTA-PLUS-THALASSEMIA
Parent terms: is a autosomal dominant disease; is a beta thalassemia; is a Delta-Thalassemia
